microRNA set: UGUCCUA
Species: Homo sapiens
Database: miEAA, miRBase Seed family mature

microRNAs (1):
hsa-miR-676-3p
